DNAAF8 (Homo sapiens): relations recorded in curated interaction databases

DNAAF8 interacts with ACOT9 (IntAct/BioGRID) [PMID 28514442, 33961781]; ARRB2 (IntAct/BioGRID) [PMID 28514442, 33961781]; AURKA (IntAct/BioGRID) [PMID 28514442]; CCDC85C (IntAct/BioGRID) [PMID 28514442, 33961781]; CDKN2C (BioGRID) [PMID 33961781]; CREB1 (IntAct/BioGRID) [PMID 28514442]; DUSP3 (IntAct/BioGRID) [PMID 28514442, 33961781]; EZH2 (BioGRID) [PMID 27634302]; FGFRL1 (IntAct/BioGRID) [PMID 28514442, 33961781]; GNPAT (IntAct/BioGRID) [PMID 28514442, 33961781]; GPR161 (BioGRID) [PMID 33961781]; KLHDC2 (IntAct/BioGRID) [PMID 28514442, 33961781]; MCMBP (IntAct/BioGRID) [PMID 28514442]; MEIS1 (IntAct/BioGRID) [PMID 28514442, 33961781]; MEIS2 (IntAct/BioGRID) [PMID 28514442, 33961781]; NAMPT (IntAct/BioGRID) [PMID 28514442]; NFKBIL1 (BioGRID) [PMID 33961781]; OBSL1 (IntAct/BioGRID) [PMID 28514442, 33961781]; PBX1 (IntAct/BioGRID) [PMID 28514442, 33961781]; PBX2 (IntAct/BioGRID) [PMID 28514442, 33961781]; PBX3 (IntAct/BioGRID) [PMID 28514442, 33961781]; PIP4K2C (IntAct/BioGRID) [PMID 28514442, 33961781]; PKNOX2 (IntAct/BioGRID) [PMID 28514442, 33961781]; PRPSAP1 (IntAct/BioGRID) [PMID 28514442, 33961781]; PTEN (BioGRID) [PMID 33961781].
DNAAF8 interacts with PTOV1 (IntAct/BioGRID) [PMID 28514442, 33961781]; RNF138 (IntAct/BioGRID) [PMID 28514442, 33961781]; SEH1L (IntAct/BioGRID) [PMID 28514442]; SLC28A2 (BioGRID) [PMID 33961781]; TNIP2 (IntAct/BioGRID) [PMID 28514442, 33961781]; TYK2 (IntAct/BioGRID) [PMID 28514442, 33961781].